photoreceptor inner segment membrane (GO:0060342)
Homo sapiens, miEAA, GO Annotations indirect mature

microRNAs (39):
hsa-let-7b-5p, hsa-miR-1250-5p, hsa-miR-146a-5p, hsa-miR-155-3p, hsa-miR-181a-2-3p, hsa-miR-18a-5p, hsa-miR-1911-3p, hsa-miR-193b-3p, hsa-miR-196a-5p, hsa-miR-197-3p, hsa-miR-21-5p, hsa-miR-23b-3p, hsa-miR-26a-5p, hsa-miR-26b-5p, hsa-miR-30d-5p, hsa-miR-3124-3p, hsa-miR-3160-5p, hsa-miR-320a-3p, hsa-miR-329-3p, hsa-miR-340-5p, hsa-miR-362-3p, hsa-miR-3685, hsa-miR-384, hsa-miR-4286, hsa-miR-4746-3p,
hsa-miR-4768-5p, hsa-miR-484, hsa-miR-5003-5p, hsa-miR-6753-5p, hsa-miR-6817-3p, hsa-miR-6833-3p, hsa-miR-6845-3p, hsa-miR-6873-3p, hsa-miR-7110-3p, hsa-miR-8485, hsa-miR-92a-3p, hsa-miR-93-3p, hsa-miR-942-5p, hsa-miR-99a-5p
